Transcription factor: Tgif1 (TGFB-induced factor homeobox 1) (part 2 of 2)
Species: Mus musculus
Database: TFLink, small- and large-scale evidence

Targets, continued:
Rars1, Gtf2h2, Cycs, Slc5a6, Por, Dlgap4, Erlec1, Fgl2, Kif19a, Chn2, Shpk, Sirt7, Tmem230, Smim5, Insr, Xpo4, Sptlc1, Aim2, Polm, Rmdn1, Ifi27, Scrn3, Gadd45g, Cplane2, Dynlt1,
Ankrd63, Galc, Engase, Rpa3, Trpt1, Serinc3, Txndc11, Aldh1l2, Cd59a, Emg1, Dph1, Elmo2, Med8, Ampd2, Isoc2a, Maskbp3, Snupn, Slc16a13, Oaz1, Rbm18, Hyal2, Ddx20, Pigz, Runx2, Elp2,
Nsd3, Zeb2, N4bp1, Hnrnpu, Zfr2, Ptges3l, Efnb2, Iffo1, Sp100, Runx3, Mpp2, Egln2, Nudt7, Chid1, Cers2, Inpp5b, Plk3, 2700049A03Rik, S100a1, Fcer1g, Trappc10, Usp15, Phb2, Acsbg3, Lrrc63,
Rnf157, U2af1, Wdr55, Map4, Ercc8, Mrpl43, Rabgap1l, Gm42688, Usp38, Mapk3, Sgsm1, Sec24c, Yy1, Xpo7, Vps18, Rpl27, Rgs14, Zbtb38, Mxd3, Brms1, Fasn, Wwp2, Ccnb1, Phf24, Ankmy2,
Phf14, Pum3, Clspn, Cacybp, Creld2, Zscan22, Dok3, Socs1, Tmed3, Inpp1, Nebl, Rpl35a, Zfyve19, Vamp1, Smim29, Kbtbd8, Nr1h2, Slc68a2, Dido1, Ramacl, Lin52, Rbfox2, Arpc5l, Irak4, Snrpc,
Ulk3, Pde4a, Anln, Rps18, Cacfd1, Coa5, Mr1, Rpl9, Fxyd5, Rptor, Golga3, Trav16, Cyb5r1, Mcmbp, Gatd3a, Slx9, Klhl7, Rps15a, Kif5c, Rpn2, Oga, Slc25a19, Slc35e2, Celsr3, S100a8,
Fbxo10, Oxct1, Gosr1, Herpud2, Bop1, Vps28, Schip1, Tspo, Gm29427, Ttc38, Smpd1, Pno1, Mynn, Il16, Rpl22l1, Mpv17, Sdf2, Grpel2, Saraf, Tmem59, Ssu72, Eif4e2, Katna1, Rnpep, Arnt,
Prim1, Med24, Ccnj, Rap1b, Coro7, Gpatch11, Tnfsf14, Tmco1, Cad, Hnrnpr, Exosc9, Timm10b, Shcbp1l, Rmnd5a, Ppp1r42, Inpp5k, Fbxl9, Slco2b1, Gabarapl2, Nop9, Clec2i, Fmo5, Rmnd5b, Abcb9, Dclre1c,
Prkar1a, Adcy9, Acyp1, Mrpl51, Lrif1, Cox6b1, Tigd5, Poldip2, Lbp, Ferry3, Sdf2l1, Il1r1, Rasa3, Miga2, Naa10, Ptcd2, Max, Slc25a15, Srf, Zfp35, Tcf7l2, Mllt11, Med28, Lamtor3, Dock10,
Mrpl47, Ints7, Mtrex, Ehmt2, Eif3i, Nostrin, G6pc3, Slc25a45, Uap1, Stt3a, Mrps7, Gm5475, Trim16, Tmem234, Rin1, Tmem126a, Noc4l, Casp2, Gatad2b, Vps13d, Atp6v1h, Rusc1, Cep55, Meis1, Npepl1,
Slc66a3, Chmp3, Dhrs13, Unc50, Shmt1, Ndufs4, Lxn, Rmi2, Ark2n, Fbh1, Mtmr6, Hacd2, Zxdc, Tef, Tcp1, Snx16, Xdh, Tomm6, Tbck, Ppp1r3f, Cenpl, Chd9, Rfc1, Paf1, Bms1,
Nmrk1, Rragc, Zfp382, Rbis, Ptgir, Rspry1, Selenok, Fgg, Dmxl2, Eipr1, Fiz1, Pex16, Ubl4a, Ltn1, LTO1, Pan3, Copb2, Rabggtb, Xxylt1, Cd244a, Tuba8, Pcp4l1, Sar1b, Cebpzos, Isoc1,
Hacd4, Eif2ak3, Il1f9, Zbtb49, Gm20517, Ubash3a, Chd4, Cpa2, Klhl36, Map2k7, Rnasel, Ifngr2, Cog4, Cemip2, Lamtor1, Fbxo28, Rell1, A930033H14Rik, Ss18l1, Cby1, Rgs18, Ttc19, Zdhhc24, Mrps23, Bad,
Tbl1xr1, Noa1, Fkbp15, Gsto1, Zfyve26, Rab11fip5, Parp6, Foxred1, Hmga1, Spata33, Ddit3, Immp1l, Agl, Nek9, Lrrc66, Pou2f1, Rps6ka1, Chit1, Slc26a2, Dohh, Lasp1, Hmmr, Psma4, Krit1, Marchf5,
Tmem267, Ufl1, Card19, Vps33b, 9930111J21Rik2, Rnf41, Urb2, Rida, Hdlbp, Mideas, Dsn1, Psme3, Dpagt1, B3gnt2, Mtrf1l, Hes1, Cox7c, Pfkfb2, Spata6l, Atad3a, Tsn, Fus, Upf3a, Uqcc3, Pitpnc1,
Sik1, Limk1, Hnrnph3, Cenpx, Znrf3, Mfap1b, Cdpf1, Nol10, Spag5, Mtmr14, Lrpprc, Ppat, Hsbp1, Nbn, Camkmt, Dcun1d3, Cdc42se1, Adprs, Aagab, Madd, Pxylp1, Mxd1, Cnbp, Lsg1, Isl2,
Gtf2ird1, Tns1, Aftph, Taf11, Thap2, Serpinb6a, Med27, Tma7, Ubash3b, Slf2, Rsad1, Kdelr2, Bdh1, Ndufa11, Tmsb4x, Katnal1, Pusl1, Bmf, Icmt, Wasf2, Bcs1l, 2610318N02Rik, Uck2, Btbd19, Dut,
Derl1, Agap3, Srpra, Acaca, Pradc1, Wdfy1, Cdr2, Ddx27, Vapa, Lmo7, Slc39a7, Ap3m2, Mfsd8, Lrch4, Ffar4, Relb, Adamtsl4, Slc39a3, Ddx56, Kri1, F10, Bcl2l12, Tpd52l2, Alox5, Dcaf6,
Tnfrsf9, Sdad1, Med26, Tm2d2, H2-T24, Agpat2, Rab2a, Pfdn4, Prss27, Ndc80, Zfp263, Glrx, Wdr41, Slc26a11, Senp5, Etfb, Gipr, Fbxw8, Furin, Dnali1, Maml3, Rnf214, Nfix, Slc35f5, Tbc1d31,
Gemin7, Nubpl, Sod1, Rpl19, Ubqln4, Zfp661, Sclt1, Ap1s3, Oip5, Sc5d, Zfp119b, Mtmr12, Med9, Zfp951, Zfp12, St8sia4, Mboat7, Cd47, Enpp5, Tecr, Nsa2, Acat1, Polr1d, Dpp7, Eea1,
Hps5, Fcgr4, Fbxl18, Pgd, Psmb8, Zbtb2, Ddx19b, Slpi, Ptp4a2, Nrdc, Gpr19, Ankrd44, Zfp516, Polr1g, Dgkz, Septin2, Zfp524, Prkdc, Trappc8, Pbx3, Pttg1ip, Ropn1l, Bcor, Tcof1, Npc2,
Lgalsl, Lias, Hmbox1, Tmub1, Cdc16, Rtca, Dhx40, Prmt7, Sdr42e1, L3mbtl3, Rab32, Cd63, Nop58, Clcn6, Cdc123, Idi1, Cep89, Zfp952, Spns3, Wars1, Vav1, Ndufb10, Ptgr2, Map1lc3b, Man2c1,
Nit1, Micu1, Batf2, Arpc1a, Nudcd2, Bicdl1, Npdc1, Lilrb4b, Tmem80, Txlna, Fam229b, Hexd, Golga5, Trp53inp1, Wars2, Cd320, Pnkp, Tmem203, Derpc, Gnb2, Rhoh, Tmem65, Gm21985, Exoc7, Golph3l,
Wdr18, Zfp655, Uspl1, Faf1, Lrrc27, Akap8l, Dgcr8, Pdcd6, Ghr, Mroh8, Esrra, Tceanc2, Kbtbd4, Exosc7, Sik2, Rsu1, Tmem40, Exoc4, Gm7008, Pitpnb, Ddx47, Hdac1, Golph3, Ric8b, Cuedc2,
Adss1, Ahcyl1, Ptpn6, Vps36, Sh3pxd2a, Batf, Zc3h11a, Ccdc25, Acad11, Slc18a1, Banf1, Plag1, Tmbim1, Slc10a7, Cbr4, Ndufa2, Apobr, Sertad1, Sema6c, Ints14, Zfas1, Bbs9, Skic2, Tti2, Ttll11,
Pja2, Msantd2, Taf1d, Tdrd7, 6430548M08Rik, Mafa, Bckdk, Agfg2, Rps4x, Rnf181, Mfap3l, Rusc2, Klhl35, Tomm40l, Cd69, Arrdc3, Rnf222, Rnf215, Zbtb7c, Elf1, Lima1, Irag2, Rab3il1, Cyb5r3, Usp5,
Dek, Arhgef3, Prc1, Atg12, Klf3, Zfp457, Limch1, Ctdp1, Alkbh3, Lin28a, Hivep2, Siral2, Prepl, Slc67a2, Kars1, Rab3a, Ddx19a, Fndc3b, Mcrip1, Ciao1, Spout1, Ikbip, Tsc2, Il12rb2, Celf2,
Elovl7, Gm10961, Tfdp1, Lyrm7, Tacc2, Cfap119, Atg2b, Clec16a, Tut1, Mtch1, Tmem263, Zc3h7a, Nudt19, Gpr137c, Rfc5, Supt4a, Gak, Ap1g1, Fdps, Rpl14, Psen1, Polr2f, Paqr5, Hycc1, Nmral1,
Serpina3f, Atf5, Naip2, Prdx5, Rps8, Vezf1, Tmem106b, Ociad1, Mkks, Dapp1, Trip11, Atg9b, Slc25a16, Rgl2, Emc6, Fcf1, Egr1, Ica1, Mocs2, Il1rn, Ccser2, Rnf187, Klrb1c, Ccdc134, Dbt,
Txndc16, Ube2q1, Parpbp, Vma12, Zfp687, B4galt5, Mettl6, Chchd1, Man1c1, Got1, Nasp, Shisa3, Tom1l2, Arel1, Vps45, Atp6v0a2, Arpc4, Coa8, Pax6, Borcs8, Pmm2, Eif1a, Clec5a, Atp23, Pdxk,
Blzf1, Pde4dip, Large2, Pggt1b, Dtx3l, Idh3b, Abcf1, Prr12, Dhodh, Crk, Ptbp1, Hps1, Itch, Ppt2, Zfp324, Nup214, Golga4, Nphp4, Nup85, Asnsd1, Rnf38, Mars1, Ube2a, Nisch, Heatr6,
Fbxo38, Cyb5rl, Pgbd5, Ssbp2, Lrmda, Cap1, Ccdc63, Usp18, Wdr74, Itprip, Sri, Vgll4, Mastl, Ring1, Irf7, Smdt1, Fgf20, Actr6, Cd164, Ranbp2, Tlk2, Cep170, Taok2, Mcrs1, Eif2b3,
Anapc4, Usp14, Anxa11, Mettl23, Reps1, Wdr91, Ifitm2, Ceacam2, Rcc1, Sntb2, Cflar, Dop1a, Pilrb1, Reck, Gpr3, Supv3l1, Cdk2ap2, St13, Tmbim6, Ppp1r10, Pde10a, Agtpbp1, Slc16a3, Mcm4, Lonp1,
Lcp1, Kif2a, Erg28, Herpud1, Atosb, Gid8, Ly6g5b, Rbm15b, Pdcl3, Hsf1, Micos13, Dact3, Ap3s1, Coro1a, Nlrx1, Mex3c, Spata2, Psmd13, Hsd17b13, Arhgap27, Glt28d2, Ptpn23, Tln1, Tmem50a, Kidins220,
Nek6, Gcc2, Tmem82, Chst12, Abhd15, Ssrp1, Pold4, Ctsc, Rps21, Eif2b1, Smg5, Itpripl2, Atp7a, Gstm1, Mob3c, Bckdha, Tubd1, Zfp653, Plin2, Cep83, Coq6, Gapdh, Il36a, Fdxacb1, Erbin,
Lyn, Ssna1, Snapc5, Sfpq, Izumo4, Cdnf, Ogfod2, Tspan15, Cdc25c, Ankrd16, Mettl2, Abitram, Utp18, Rhov, Agbl3, Dcun1d1, Acot4, Dda1, Stab1, Wtap, Ifngr1, Surf6, Glis1, Edem1, Ncapg2,
Rab28, Atg7, Dennd6b, Sos2, Azin1, Mrtfa, BC025920, Gm17324, Mindy3, Ehd4, Rmi1, Chchd7, Gemin5, Wdr48, Mbnl2, Arhgap25, Fads1, Slc41a1, Slc30a7, Keap1, Mapk8ip3, Stk40, Tec, Sap30, Zfp141,
Tshz1, Mrm1, Xpnpep3, Htatip2, Zzef1, Specc1l, Sass6, Cbx8, Vps51, Pdcd11, Taf7, Cpsf1, Bmi1, Tnpo1, Mettl25b, Atg9a, Snap29, Prrc1, Ctnnbl1, Dpf3, Psip1, Rab27a, Mtnap1, Gpr180, Adcy7,
Ctsl, Ap1m1, Hps6, Cntrl, Cst7, Adgrl1, Abcc2, Fbxo46, Fam90a1b, Enah, Emc3, Adam9, Atad5, Slc46a3, Ankrd35, Rprd1b, Parn, Rps9, Gar1, Abcc1, Dnm2, Niban2, Eaf1, Ncam1, Selenoh,
Cyp1b1, Mvd, Nmd3, Pafah2, Zfand1, Hycc2, Sergef, Fos, Nop16, E130208F15Rik, Gphn, Pfkm, Sub1, Fundc2, Galnt10, Pycr3, Dclk3, Sacs, Ptrhd1, Chtf8, Gtf2i, Zfp938, Nomo1, Cdkn1a, Ccnk,
Pfdn2, B4galt7, Klhdc4, Stk32c, Nrros, Cd82, Trmu, Ndel1, Mtmr1, Nr3c2, Zhx3, Mydgf, Rnf113a2, Zfp597, Hopx, Mon2, Ypel5, Usp4, Fdx2, Pnpo, Setd7, Nsmce3, Psmb3, Tbcel, Rc3h1,
Cish, Coa4, Ndufs8, Aaas, Eif4a1, Gnl3, Nphp1, Gm10382, Pak1, Fbxo24, Ndufaf7, Cnbd2, Scarb1, Rpp40, Acads, Tfeb, Rasl11a, Tom1, Aldh1l1, Srgap3, Entpd5, Otos, Ywhab, Hprt1, Cux2,
Spring1, Ptpn21, Kif18a, Leo1, Elovl5, Entpd6, Mknk2, Myo5a, Erlin2, Acd, Spsb1, Nckap1l, Abcb8, Rassf1, Tbc1d14, Dusp3, Adgre5, Lin37, Cass4, Cpsf3, Desi1, Kifbp, Mafb, Galnt1, Nab1,
Gm29394, Ppt1, Sar1a, Abhd16a, Fis1, Prss36, Cyb5d1, Cftr, Ccdc186, Echdc3, Arl4a, Tsr1, Pex1, Copg2, Ltv1, Inip, Cep57, Spc24, Pdss1, Rorb, Lrrc56, Satb2, Trp53inp2, Zwint, Ssmem1,
Tulp4, Sh3bp5, Ctu2, A730071L15Rik, 4930404H24Rik, Gli1, Mapre2, Rbfa, Gm26938, Slc30a5, Trem1, Nek7, Itsn2, Tesmin, Yars2, Tmx1, Card9, Papolg, Gapvd1, Usp53, Dhcr24, Ptpa, Gca, Ccdc34, Dedd,
Crbn, Ddhd2, Fmc1, Sh2d3c, Ccl3, Wdr7, Nin, Cenpu, Fam98c, Syngr1, Iscu, Amdhd2, Nars1, Sdhc, Dstyk, Ube4a, Ubr1, Aimp1, Icam1, Akap17b, Smim13, Gck, Camk2n2, Afg2a, Acsbg2,
Pik3c2g, Stambpl1, Mapk6, Nol4l, Cdk9, Thoc1, Sepsecs, Med29, Tm6sf1, Sgk1, Ddb1, Mrpl17, Tnfrsf23, Tmed2, Abhd18, Add1, Pla2g6, Disp1, Mllt10, Il3ra, Ltbr, Naa40, Dhx58, Gsr, Depp1,
Arl1, Snx25, Edem3, Yaf2, Mul1, Xkr5, Cep76, Tecpr1, Bivm, Btf3l4, Slc25a1, Sh2b2, Srxn1, Arhgdib, Slc15a4, Cabp1, Ankrd23, Taf4b, Ahi1, Paqr3, Secisbp2, Piezo1, Maco1, Exosc5, Lyar,
Chac1, Top2b, Sh3bgrl3, Magoh, Mapk1ip1l, Manf, Adipor1, Klhl18, St7l, Zfp526, Araf, Sprtn, Zfp598, Mthfr, Nudcd1, Rnf170, Zfp94, Slc75a1, Ubr4, Lmo2, Ppm1k, Commd9, Gsn, Hip1, Mrps21,
Urod, Mrpl18, Rnf103, Arhgap18, Ist1, Wipf1, Cox5b-ps, Rnf213, Cox15, Ndufb11, Ube2v2, Thumpd1, Mtfmt, Chrm1, Tra2a, Apoc2, Tifa, Dot1l, Rnf31, Cmklr1, Cggbp1, Xrn1, Tada2b, Wdr59, Cog2,
Zfp217, Gm43738, Nsun2, Ganab, Czib, Isca2, Pacsin2, Fubp3, Mettl5, Taok3, Mbtd1, Lyrm9, Gm12258, Snapc3, Ptpn4, Anapc5, Ctcf, Klhl22, Arsk, Fam53c, St3gal3, Nup93, Arfip2, Snrpg, Pbld1,
Scfd2, Ppid, Clcn5, Zfyve27, Ing5, Cdv3, Flt3l, Stxbp5, Tpk1, Tbc1d8, Acox1, Ttc39a, Gm26965, Dnajb12, Gmeb2, Heatr9, Trip13, Oser1, Cracr2a, Selenbp1, Sco2, Nol6, Fbxw7, Bscl2, Slc25a39,
Pus10, Rnft2, Pi16, Sart3, Sp1, Prtn3, Lpcat3, Rbx1, Aatk, Elp3, Uqcrq, Tars3, Psat1, Pus7, Mrpl46, Cldn15, Stk3, Pde12, Lix1l, Cxcr4, Gga3, Tmem87a, Nufip1, Klhdc8b, Wdr89,
Uchl3, Ptafr, Kif13a, Purb, Ankrd46, Aida, Pgs1, Plec, Tob1, Tmem154, Syncrip, Spart, Actr2, P4ha1, Guk1, Creb3, Snx1, Camta2, Fbxo36, Arhgef6, Nelfe, Pafah1b1, Pear1, A330017A19Rik, Xpo5,
Dclre1b, Aimp2, Rapgef2, Pet100, Hook3, Nup54, Ulk1, Atxn7l3b, Nat9, Upp1, Abl2, Ppp1r16a, Rmdn3, Ddit4, Lrrc8d, Brdt, Stat6, Inpp5a, Eny2, Tmem198b, Prr3, Wdr76, Nudt22, Ccnh, Casp4,
Dnajb11, Sccpdh, Dync1i1, Dnaja2, Caap1, Cchcr1, Sec24a, Cd33, Nono, Mpc2, Elp1, Chsy1, Phka2, Tubgcp6, Copb1, Fgd4, Rrn3, Tmem39a, Gmds, Paip1, Mlec, Rpl15, Aff1, Whr1, Ube2d1,
Srsf2, Caml, Elp4, Asb15, Il4i1, Raf1, Timm9, Zdhhc5, Kctd13, Zfp68, Crat, Gm527, Rfc2, Smu1, Selenos, Traf5, Cspp1, Spcs1, Cdipt, Dgcr6, Dusp7, Atp5pd, Sumo3, Kctd12, Iars2,
Alg8, Atg16l2, Acad10, Brat1, Gnpnat1, Atp6v0d1, Mat2b, Cenpn, Fosl1, Atp6v0a1, Elmo1, Pnpla1, Zdhhc4, Mxd4, Pitpna, Nktr, S100a2, Meis2, Snx5, Manea, Usp39, Dimt1, Psmd9, Pitrm1, Col4a2,
Rbm8a, Ppm1h, Mex3a, Fam20b, Gnb1, Lrrc40, Ilkap, Hmgb1, Cfap184, Hs6st1, Acot7, Zbtb18, Kpnb1, Hif1a, Arhgef2, Evi2b, Zfp949, Cep128, Zranb1, Ash1l, Mob3a, Strn3, Pdcd4, Elapor2, Tac4,
Lats2, Rab14, Rnf44, Spata17, Slc4a2, Rcbtb2, Lrsam1, Trub1, Ptdss2, Rrs1, Ube2t, Tmem216, Slc37a3, Uevld, Bzw2, Tm9sf1, Lonp2, Dus4l, Ints6, Med1, Galr3, Kiaa0895, Filip1, Eif2s3x, Pabir2,
Dnase1l1, Coq2, Naa20, Tspyl1, Dnajc5, Cox8a, Slc9a1, Pigm, Inava, Gpr132, Ewsr1, Zpr1, Tmem220, Slc39a1, Upf2, Cebpz, Snapc4, Foxo3, Cops7b, Bysl, Mbp, Lair1, Capza1, Suclg1, Apbb3,
Cc2d1b, Cry2, Csf1, Sesn2, Bcl3, Tsr3, Mgat2, Pdia3, Atg13, Hnrnpf, Hacl1, Pqbp1, Btla, Bptf, Plxnb3, Dnai7, Blvra, Pyroxd2, Taf10, Nhlrc2, Tmc8, Anxa2, Cdon, Lars2, Smc3,
Rnf114, Zfp54, Phactr4, Ube2q2, Recql, Atp6v1d, Epn2, Ing4, Mgrn1, Septin11, Chpf, Ddx51, Ptpn7, Pnpla7, Nrg4, Dnmt3l, Tbccd1, Ctr9, Aldh4a1, Dap, Gtf2h5, Tcf4, Cltb, Gpatch2, Sys1,
Rnf168, Naa25, Ttc17, Spink10, Bcdin3d, Tmem9b, Nlrp12, Ggn, Zcrb1, Pex12, Tbc1d17, Adipor2, Ten1, Drg1, Afmid, Amigo1, Osbpl3, Zfp142, Prdm1, Tollip, Cep162, Fuca2, Chmp1a, Dusp1, Atp10d,
Pdcd2, 4930524J08Rik, Cdc37l1, Tmem169, Tap2, Mapkapk3, Mitf, Atpaf2, Slc7a11, Cirsr, Ptma, Ttc21a, Psmd6, Hspbap1, Snd1, Emc9, Ccdc51, Dnajc1, Wdtc1, 6430550D23Rik, Polr2e, Mfap1a, Foxred2, Ldlrap1, Celf1,
Hcar2, Msh3, P2rx1, Sun2, Sgo2, Rbks, Mrps14, Grn, Ercc5, Prpsap2, Stom, Ergic1, Ankrd28, Mrps11, Nae1, Gne, D3Ertd751e, Prr14, Tedc2, Golt1b, Nek10, Fam53b, P4ha2, Rcor2, Mrpl55,
Dmrt1, Gm28041, Ice2, Cercam, Helz, Ifrd2, Prkar2a, Znrf1, Slx4ip, Itpripl1, Galnt4, Fuom, Psmd10, Zdhhc16, Trappc13, Psmb4, Polr2a, Rasd2, Itgb2, Mgat5, Cops9, Fadd, Tas1r1, Wnt9b, Tecpr2,
Myo18b, AU041133, Khk, Dpf1, Ticam1, Il12a, Sec13, Zfyve21, Rit1, Atp6v1a, Crls1, Ska3, Agpat3, Septin9, Nubp2, Apoc1, Ccdc9, Mdm2, Ano6, Rps6, Cds1, Gas7, Zfp623, Arid4a, Map2k4,
Aoah, Cstb, Ncf2, Dap3, Capza2, Luc7l, Frat1, Ms4a6b, Zc3hav1l, Esrp1, Amz2, Qtman, Ddx18, Ccdc181, Angpt1, Hars2, Arhgap1, Ccpg1, Atp6v0b, Ikzf5, Med16, Alg9, Mxi1, Man1a2, BC049762,
Mrpl19, Fkbp7, AY074887, Plekho2, Ric8a, Lypla2, Prim2, Ciao3, Nme3, Hypk, Gbf1, Prcp, Nadk, Vcan, Slc17a9, Ap4m1, Flywch1, Prkag2, Exosc3, Nos1ap, Selenop, Tshr, Abcf3, Asb8, Dcps,
Pcyt1a, Clpb, Gdpd5, Cwc27, Dpm3, Cyp46a1, Gse1, Fbxo6, Tinf2, Nup188, Rps6kb2, Slc15a3, Pom121, Gde1, Apeh, Map7d1, Slco4c1, Sugt1, Pdcd7, Acss2, Tob2, Mtch2, Psmg1, Srp14, Trappc6b,
Pdlim5, Jdp2, Mettl14, Ckap5, Fam110a, Lacc1, Mrto4, Exd1, Hcst, Tapt1, Ndufaf6, Ppp4r1, St6galnac6, Cuedc1, Prkd2, Tbcc, Slc2a6, Tbc1d24, Polr1f, Vhl, Pik3r6, Ndufa5, Znhit6, Galk2, Tnrc18,
Pwp2, Mlst8, Pknox1, Nars2, Psph, Oat, Nusap1, Dixdc1, Megf9, Lmo4, Srek1ip1, Aasdh, Adam8, Ccdc71, Dhrs11, Coasy, Suox, Sem1, Kti12, Ap4s1, Stk16, Ttll5, Ndufs1, Ephx3, Rnf113a1,
Rnf40, Maff, Slc35h1, Nsun6, Ppp1r3e, Hivep3, Ccnd2, Pik3r3, Tax1bp3, Fen1, Iqcg, Man2a1, Gngt2, Rgs2, Nol9, Stx4a, Chd7, Fes, Rora, Fcho1, Prdx2, Vps26c, Tmem43, Uqcc4, Rab5if,
Aifm2, Ddx21, Cox16, Ssh2, Lrp10, Hnrnpd, Nt5m, Ints9, Wdr26, Scrn2, Pcx, Vdac2, Nfkbid, Cyld, Rabl3, Sec61a2, Prkaca, Frs3, Ccdc163, N4bp2l1, Tnfaip3, Nfkb1, Prorsd1, Nthl1, Rhobtb1,
Fam161b, Zfp414, Sin3a, Ap1g2, Pxk, Cstdc4, Kbtbd3, Akap13, Lrr1, Maf, Jmjd6, Slc12a9, Marveld1, Cast, Dusp13, Homer1, Vcf1, Eif3d, Haus6, Aarsd1, Ly75, Asb1, Gm6658, Pgrmc2, Ints2,
Tgif1, Iqgap3, Babam2, Nabp2, Lpin2, Cenpp, Ino80d, Tapbpl, Ckap2, Cops6, Mcm7, Cgas, Mus81, Nfic, Kcna7, Ehd1, Rita1, Mrps18a, Atosa, Anapc2, Slc36a4, Lrrk2, Pfkfb4, Pih1d1, Ro60,
Nek2, Gm37240, Elf2, Tex2, Ell, Eif4enif1, Twf1, Slc43a2, Xab2, Sh3bp5l, Gpr155, Ptpn22, Mcph1, Pisd, Nop56, Trim6, Fam43a, Atp2c1, Trib3, Ash2l, Lnpk, Rnf220, Lurap1, Oxsm, Nvl,
Med22, Abcc5, Pnn, Zfp1, Hectd3, Tmcc1, Xpnpep1, Psmg2, Fam8a1, Cnih4, Prkcb, Pfkp, Ncf1, Hnrnpa3, Mrpl16, Tspan13, Mkrn2, Rapgef3, Sir2l1, Nt5dc3, Cnst, Erln, Akirin1, Tmem165, Nlk,
Cdk17, Gtpbp2, Cpped1, Tnfaip8l2, Vps29, Ddx49, Rpusd2, Cdk8, Fbxo33, Arfip1, Cryzl2, Tepsin, Fbxw9, Pde6d, Gabpa, Get3, Atg10, Faap24, Taf5l, Samsn1, Aph1b, Srrd, Uvrag, Surf4, Aatf,
Ip6k2, Oxnad1, Mrpl49, Mink1, Eef1akmt4, Rrp1b, Ech1, Casp7, Stat5a, Tmem127, Elmod3, Pecr, Get4, Insig1, Ints6l, Dhx33, Adck1, Cox18, Trmt10c, Trappc12, Slc35e3, Mrpl20, Smarcad1, Plcxd2, Scap,
Abi3, Haus8, Wdr44, Tnip2, Mrpl40, Poln, Slc36a1, Ripk1, Pds5b
